Organism: Rattus norvegicus
Source: Gene Ontology annotations
Aspect: biological process
Evidence codes: IBA biological aspect of ancestor; IEA electronic annotation; ISO sequence orthology; ISS sequence or structural similarity

Genes annotated directly (10):
- Amot (angiomotin): acts upstream of or within, ISO
- B4galt5 (beta-1,4-galactosyltransferase 5): involved in, IEA; ISO
- Cfl1 (cofilin 1): involved in, ISS; IEA; ISO
- Foxa2 (forkhead box A2): involved in, ISS; ISO
- Khdc3 (KH domain containing 3, subcortical maternal complex member): involved in, ISS; ISO
- Lhx1 (LIM homeobox 1): involved in, ISS; IEA; ISO
- Nr2c2 (nuclear receptor subfamily 2, group C, member 2): involved in, IBA; ISO
- Pafah1b1 (platelet-activating factor acetylhydrolase 1b, regulatory subunit 1): involved in, IEA; ISO
- Plcb1 (phospholipase C beta 1): involved in, IEA; ISO
- Utp25 (UTP25 small subunit processome component): involved in, ISS; ISO

Genes annotated directly: involved in, ISO (5):
- Zbed3 (zinc finger, BED-type containing 3)
- Tle6 (TLE family member 6, subcortical maternal complex member)
- Nlrp5 (NLR family, pyrin domain containing 5)
- Otx2 (orthodenticle homeobox 2)
- Rbm19 (RNA binding motif protein 19)

Further genes annotated to more specific terms (8):
Osr1, Osr2, Rack1, Scx, Tenm4, Wnt1, Wnt3a, Wnt4

GO term: positive regulation of embryonic development
Any process that activates or increases the frequency, rate or extent of embryonic development.
Identifier: GO:0040019
Synonyms: up regulation of embryonic development; up-regulation of embryonic development; upregulation of embryonic development
Parent terms: is a regulation of embryonic development; is a positive regulation of developmental process; is a positive regulation of multicellular organismal process
Regulates: positively regulates embryo development
Child terms with annotated genes: positive regulation of dermatome development (3); positive regulation of gastrulation (8)
